Gene list: Lung V2 (HLCA)-ann Finest level-Classical Monocytes
Species: Homo sapiens
Database: Enrichr library Azimuth 2023
Set type: marker genes of a cell type
Resource: https://azimuth.hubmapconsortium.org/

Genes (9):
AIF1, COTL1, FCN1, IL1B, LYZ, S100A12, S100A8, S100A9, VCAN
